Organism: Homo sapiens
Source: Rat Genome Database disease ontology annotations
Evidence codes: IAGP association of genotype and phenotype

Genes annotated directly (1):
- BCAS3 (BCAS3 microtubule associated cell migration factor): IAGP from ClinVar; IAGP from OMIM; IAGP from ClinVar PMID:25741868

Disease: Hengel-Maroofian-Schols syndrome
A syndrome characterized by infant or early childhood onset, impaired intellectual development with poor or absent speech, pyramidal signs, microcephaly, short stature, and dysmorphic facial features has material basis in homozygous or compound heterozygous mutation in the BCAS3 gene on chromosome 17q23.
Identifier: DOID:0070408
Synonyms: HEMARS; neurodevelopmental disorder with spasticity, facial dysmorphism, and brain abnormalities
Parent terms: is a autosomal recessive disease; is a syndrome; is a Neurodevelopmental Disorders; is a Muscle Spasticity; is a Craniofacial Abnormalities
